# PMC8438179-DataSheet2.xlsx-JQ1 Up NeuroCoV Vs IIH DCMeta-Unnamed 1

Organism: Homo sapiens
Source: Enrichr library Rummagene signatures
Set type: gene sets mined from supplementary tables of open-access papers
Resource: https://rummagene.com/

Labelled up (12):
- TGOLN2 (trans-golgi network protein 2)
- TRIO (trio Rho guanine nucleotide exchange factor)
- PSIP1 (PC4 and SRSF1 interacting protein 1)
- SOS1 (SOS Ras/Rac guanine nucleotide exchange factor 1)
- MPHOSPH10 (M-phase phosphoprotein 10)
- FHL3 (four and a half LIM domains 3)
- H3-3A (H3.3 histone A)
- H3-5 (H3.5 histone)
- PIGF (phosphatidylinositol glycan anchor biosynthesis class F)
- MBNL2 (muscleblind like splicing regulator 2)
- AP2B1 (adaptor related protein complex 2 subunit beta 1)
- AP2A2 (adaptor related protein complex 2 subunit alpha 2)

Study: PMC8438179
